Organism: Homo sapiens
Source: miEAA, miRTarBase mature

microRNAs (7):
- hsa-miR-1972
- hsa-miR-378a-5p
- hsa-miR-4650-5p
- hsa-miR-4743-5p
- hsa-miR-5587-5p
- hsa-miR-6801-5p
- hsa-miR-98-5p

microRNA set: ALKBH1
